CDK17 (cyclin dependent kinase 17)
Homo sapiens, KEA3, HIPPIE library

Content: binding partners from HIPPIE

Interacting proteins (35):
- APP (amyloid beta precursor protein)
- BAG3 (BAG cochaperone 3)
- CDK1 (cyclin dependent kinase 1)
- CDK14 (cyclin dependent kinase 14)
- CDK16 (cyclin dependent kinase 16)
- CDK17 (cyclin dependent kinase 17)
- DCAF7 (DDB1 and CUL4 associated factor 7)
- DHPS (deoxyhypusine synthase)
- EGLN3 (egl-9 family hypoxia inducible factor 3)
- EPHA2 (EPH receptor A2)
- FEM1A (fem-1 homolog A)
- GAPDH (glyceraldehyde-3-phosphate dehydrogenase)
- HDGFL3 (HDGF like 3)
- HEXIM1 (HEXIM P-TEFb complex subunit 1)
- LARP7 (La ribonucleoprotein 7, transcriptional regulator)
- MMS19 (MMS19 cytosolic iron-sulfur assembly component)
- NOP10 (NOP10 ribonucleoprotein)
- PFDN2 (prefoldin subunit 2)
- PPP2CB (protein phosphatase 2 catalytic subunit beta)
- PPP2R2A (protein phosphatase 2 regulatory subunit Balpha)
- PPP2R3A (protein phosphatase 2 regulatory subunit B''alpha)
- PPP2R5E (protein phosphatase 2 regulatory subunit B'epsilon)
- PRKACG (protein kinase cAMP-activated catalytic subunit gamma)
- PTBP3 (polypyrimidine tract binding protein 3)
- PTMA (prothymosin alpha)
- SUGP1 (SURP and G-patch domain containing 1)
- TDRD7 (tudor domain containing 7)
- TRIM25 (tripartite motif containing 25)
- TUBGCP3 (tubulin gamma complex component 3)
- UNC45A (unc-45 myosin chaperone A)
- XPO1 (exportin 1)
- YWHAB (tyrosine 3-monooxygenase/tryptophan 5-monooxygenase activation protein beta)
- YWHAG (tyrosine 3-monooxygenase/tryptophan 5-monooxygenase activation protein gamma)
- YWHAQ (tyrosine 3-monooxygenase/tryptophan 5-monooxygenase activation protein theta)
- YWHAZ (tyrosine 3-monooxygenase/tryptophan 5-monooxygenase activation protein zeta)
